MFAP5-mediated ovarian cancer cell motility and invasiveness
Homo sapiens, miEAA, miRPathDB WikiPathways mature

microRNAs (14):
- hsa-miR-200b-3p
- hsa-miR-200c-3p
- hsa-miR-203a-3p
- hsa-miR-204-5p
- hsa-miR-216b-5p
- hsa-miR-34a-5p
- hsa-miR-3606-3p
- hsa-miR-429
- hsa-miR-4643
- hsa-miR-513a-3p
- hsa-miR-513c-3p
- hsa-miR-550a-3p
- hsa-miR-8084
- hsa-miR-9-3p
